Organism: Homo sapiens
Source: Harmonizome dataset DisGeNET Gene-Disease Associations
Set type: disease
Association: gene-disease associations curated from genetic association studies
Measurement: genetic association by data aggregation from genome-wide association and other genetic association studies

Genes (7):
CDK4, DLK1, CDKN2A, SMAD4, ADM, PPM1D, CDK6

Gene set: Medullary Neoplasms
Link: https://www.disgenet.org/browser/0/1/0/C0751887
